Relations of Homo sapiens B2M in curated interaction databases, through Pathway Commons

B2M interacts with A2M (BioGRID/HPRD) [PMID 10731476]; AAR2 (IntAct) [PMID 28169297]; AFG3L2 (IntAct) [PMID 28169297]; AGK (IntAct) [PMID 28169297]; AKAP8 (IntAct) [PMID 28169297]; ALDH1A2 (IntAct) [PMID 28169297]; ALDH3A2 (IntAct) [PMID 28169297]; AMBRA1 (IntAct) [PMID 28169297]; ANGEL1 (IntAct) [PMID 28169297]; ANKHD1 (IntAct) [PMID 28169297]; AP2M1 (IntAct) [PMID 37100772]; ASPM (IntAct) [PMID 28169297]; ATG9A (IntAct) [PMID 37100772]; ATP5MF (IntAct) [PMID 28169297]; ATXN10 (IntAct) [PMID 28169297]; BAG6 (IntAct/BioGRID/HPRD) [PMID 16169070]; BANP (IntAct) [PMID 20064372]; BBX (IntAct) [PMID 28169297]; BHLHE40 (IntAct) [PMID 20064372]; BLZF1 (IntAct) [PMID 20064372]; BRSK2 (IntAct/BioGRID) [PMID 32707033]; C1orf94 (IntAct) [PMID 20064372]; CALCOCO1 (IntAct) [PMID 20064372]; CALR (IntAct/BioGRID/HPRD) [PMID 9545232, 25241761]; CALU (IntAct) [PMID 28169297].
B2M interacts with CANX (HPRD) [PMID 9545232]; CARM1 (IntAct) [PMID 28169297]; CCDC172 (IntAct) [PMID 20064372]; CCDC33 (IntAct) [PMID 20064372]; CCDC47 (IntAct) [PMID 28169297]; CCDC6 (BioGRID) [PMID 35384245]; CCP110 (IntAct) [PMID 28169297]; CCT6B (IntAct) [PMID 28169297]; CD1A (BIND/IntAct) [PMID 12833155, 15723809]; CD1B (BIND/IntAct/BioGRID) [PMID 12118248, 14764708, 26186194, 28514442, 33961781]; CD1D (BIND/IntAct/DIP/BioGRID) [PMID 10221650, 17581592]; CD1E (IntAct/BioGRID/HPRD) [PMID 10948205, 28514442, 33961781]; CD244 (IntAct) [PMID 20164429]; CD274 (BioGRID) [PMID 32941674]; CD8A (BIND) [PMID 9177355]; CDC42 (BioGRID) [PMID 31871319]; CDC42EP1 (IntAct) [PMID 28169297]; CDC45 (IntAct) [PMID 28169297]; CDC73 (IntAct) [PMID 28169297]; CDCA2 (IntAct/BioGRID) [PMID 28514442, 33961781]; CDIPT (IntAct) [PMID 28169297]; CEP170 (IntAct) [PMID 28169297]; CEP170P1 (IntAct) [PMID 28169297]; CEP70 (IntAct) [PMID 20064372]; CEP78 (IntAct) [PMID 28169297].
B2M interacts with CFTR (IntAct/BioGRID) [PMID 26618866]; CHRM4 (IntAct/BioGRID) [PMID 28298427]; CLGN (IntAct) [PMID 28169297]; CLINT1 (IntAct) [PMID 28169297]; CLK1 (IntAct/BioGRID) [PMID 32707033]; CLTCL1 (BioGRID) [PMID 33961781]; CLU (IntAct) [PMID 28169297]; CMTM5 (IntAct) [PMID 20064372]; COL4A2 (IntAct) [PMID 28169297]; COQ8A (IntAct) [PMID 28169297]; CREB3 (IntAct) [PMID 20064372]; CRYAB (IntAct/BioGRID) [PMID 20064372, 23645685]; CTBP1 (IntAct) [PMID 31041561]; CTNND1 (IntAct) [PMID 28169297]; CXCR4 (BioGRID) [PMID 18083706]; DCAF7 (IntAct) [PMID 28169297]; DDX31 (BioGRID) [PMID 33961781]; DLGAP5 (IntAct/BioGRID) [PMID 28514442, 33961781]; DNAJB3 (IntAct) [PMID 28169297]; DNAJB6 (IntAct) [PMID 28169297]; DNM1 (IntAct) [PMID 28169297]; DOCK8 (IntAct) [PMID 20064372]; DOT1L (BioGRID) [PMID 35850772]; DVL2 (IntAct) [PMID 20064372]; DVL3 (IntAct) [PMID 20064372].
B2M interacts with EHMT1 (IntAct) [PMID 28169297]; EIF3D (IntAct) [PMID 28169297]; ERBB3 (IntAct/BioGRID) [PMID 24189400]; ESYT2 (IntAct) [PMID 28169297]; ETAA1 (IntAct) [PMID 28169297]; ETFB (IntAct) [PMID 26439010]; FAF2 (IntAct) [PMID 28169297]; FAM120A (IntAct) [PMID 28169297]; FAM83H (IntAct) [PMID 28169297]; FANCI (IntAct) [PMID 28169297]; FBL (IntAct) [PMID 28169297]; FCGRT (BIND/IntAct/DIP/BioGRID) [PMID 10933786, 28514442, 31289263, 33961781]; FCN2 (IntAct) [PMID 27141819]; FCN3 (IntAct) [PMID 27141819]; FKBP8 (IntAct) [PMID 28169297]; FTH1 (DIP) [PMID 20133674]; FXR1 (IntAct) [PMID 28169297]; FYTTD1 (IntAct) [PMID 28169297]; GALK1 (IntAct) [PMID 28169297]; GGA3 (IntAct) [PMID 37100772]; GPRASP2 (IntAct) [PMID 28169297]; GRB2 (IntAct/BioGRID) [PMID 18230642, 18624398]; HADHB (IntAct) [PMID 28169297]; HAUS3 (IntAct) [PMID 28169297]; HAUS6 (IntAct) [PMID 28169297].
B2M interacts with HAUS8 (IntAct) [PMID 28169297]; HAX1 (IntAct) [PMID 28169297]; HERC5 (BioGRID) [PMID 35671810]; HFE (BIND/IntAct/DIP/BioGRID) [PMID 9546397, 10638746, 15965644, 20133674, 20618438, 33961781]; HJURP (IntAct) [PMID 28169297]; HLA-A (BIND/IntAct/BioGRID/HPRD) [PMID 93026, 1448153, 8805302, 10878370, 11502003, 11584024 and 12 more]; HLA-B (BIND/IntAct/DIP/BioGRID/HPRD) [PMID 1525820, 8624811, 8624812, 10975842, 11738047, 11823531 and 13 more]; HLA-C (BIND/IntAct/BioGRID) [PMID 10429675, 11323700, 26186194, 28514442, 28546555, 33961781]; HLA-E (BIND/IntAct/DIP/BioGRID/HPRD) [PMID 9545232, 9605335, 9660937, 12411439, 15821084, 20483783]; HLA-F (IntAct/BioGRID/HPRD) [PMID 9545232, 11169396, 20483783, 26186194, 26439010, 33961781]; HLA-G (BIND/IntAct/DIP/HPRD) [PMID 9545232, 10634787, 15718280, 17056715, 32575403]; HMCN1 (IntAct/BioGRID) [PMID 30021884]; HOOK1 (IntAct) [PMID 20064372]; HSP90AA1 (IntAct) [PMID 26439010]; HSPB2 (IntAct/BioGRID) [PMID 26465331]; IPO5 (IntAct) [PMID 28169297]; IQCB1 (IntAct) [PMID 28169297]; IQSEC1 (IntAct) [PMID 28169297]; IRAK1 (IntAct) [PMID 28169297]; KCNRG (IntAct) [PMID 20064372]; KIAA1671 (IntAct) [PMID 28169297]; KIR2DL2 (BIND/IntAct) [PMID 10097129, 24018270]; KIR2DS1 (IntAct) [PMID 28546555]; KIR3DL1 (IntAct) [PMID 27649529]; KIR3DS1 (IntAct) [PMID 27649529].
B2M interacts with KNL1 (IntAct) [PMID 28169297]; KPNA3 (IntAct/BioGRID) [PMID 28514442, 33961781]; KPNA4 (IntAct/BioGRID) [PMID 28169297, 28514442, 33961781]; KPNB1 (IntAct/BioGRID) [PMID 28514442, 33961781]; LAS1L (IntAct) [PMID 28169297]; LILRB1 (BIND/IntAct/DIP/HPRD) [PMID 12897781, 18632577, 24018270, 27649529]; LILRB2 (IntAct/DIP) [PMID 17056715, 24018270, 27649529]; LIN37 (IntAct) [PMID 17531812]; LIN54 (IntAct) [PMID 17531812]; LNX2 (IntAct) [PMID 20064372]; LSM14B (IntAct) [PMID 28169297]; MAGEA11 (IntAct) [PMID 20064372]; MAGEA6 (IntAct) [PMID 20064372]; MAGED1 (IntAct) [PMID 28169297]; MAP1A (IntAct) [PMID 28169297]; MAP1LC3B (BioGRID) [PMID 33545068]; MAP1S (IntAct/BioGRID) [PMID 24366813]; MAP7D1 (IntAct) [PMID 28169297]; MAPK15 (IntAct/BioGRID) [PMID 23602568]; MAPK9 (IntAct) [PMID 20064372]; MAPKAP1 (IntAct) [PMID 28169297]; MARCHF8 (BioGRID) [PMID 33540066]; MCM2 (IntAct) [PMID 17932485]; MEN1 (BioGRID) [PMID 35850772]; MEOX2 (IntAct) [PMID 20064372].
B2M interacts with MIPOL1 (IntAct) [PMID 20064372]; MIS18A (IntAct) [PMID 26439010]; MKI67 (IntAct) [PMID 28169297]; MLF2 (IntAct) [PMID 28169297]; MORC2 (IntAct/BioGRID) [PMID 30021884]; MOV10 (IntAct) [PMID 26439010]; MR1 (IntAct/DIP) [PMID 23051753]; MRPL23 (IntAct) [PMID 28169297]; MRPS22 (IntAct) [PMID 28169297]; MT-CO2 (IntAct) [PMID 28169297]; MTREX (IntAct) [PMID 28169297]; MYC (BIND) [PMID 12808131]; MYCBP (IntAct) [PMID 28169297]; NCR2 (IntAct) [PMID 20164429]; NEMP1 (IntAct/BioGRID) [PMID 28514442, 33961781]; NOM1 (IntAct) [PMID 28169297]; NOP2 (IntAct) [PMID 28169297]; NOP58 (IntAct) [PMID 28169297]; NUSAP1 (IntAct/BioGRID) [PMID 28514442]; OSBP (IntAct/BioGRID) [PMID 30021884]; OTOF (IntAct/BioGRID) [PMID 30021884]; P4HA1 (IntAct) [PMID 28169297]; P4HB (IntAct) [PMID 28169297]; PABPC1 (IntAct) [PMID 37100772]; PAIP2 (IntAct) [PMID 37100772].
B2M interacts with PALS1 (IntAct) [PMID 20831383]; PASK (IntAct) [PMID 28169297]; PCBP1 (IntAct) [PMID 28169297]; PCM1 (BioGRID) [PMID 35384245]; PCNA (IntAct) [PMID 23527218, 26030842]; PDCD6 (IntAct) [PMID 28169297]; PDIA3 (HPRD) [PMID 9545232]; PDIA4 (IntAct) [PMID 28169297]; PDK3 (IntAct) [PMID 28169297]; PIK3R2 (IntAct) [PMID 28169297]; PNMA1 (IntAct) [PMID 20064372]; PNPLA6 (IntAct) [PMID 28169297]; POP1 (IntAct) [PMID 28169297]; PPAT (IntAct/BioGRID) [PMID 28514442, 33961781]; PPHLN1 (IntAct) [PMID 28169297]; PPIA (IntAct) [PMID 26439010]; PPP6R3 (IntAct) [PMID 28169297]; PRKACA (IntAct) [PMID 28169297]; PRKAR1A (IntAct) [PMID 28169297]; PRR14L (IntAct) [PMID 28169297]; PRSS23 (IntAct/BioGRID/HPRD) [PMID 16169070]; PSD3 (IntAct) [PMID 28169297]; PYGO1 (IntAct) [PMID 32814053]; QPCTL (IntAct) [PMID 28169297]; QSER1 (IntAct) [PMID 28169297].
B2M interacts with RABEP1 (IntAct) [PMID 37100772]; RABGEF1 (IntAct) [PMID 20064372]; RAC1 (BioGRID) [PMID 31871319]; RAC2 (BioGRID) [PMID 31871319]; RAC3 (BioGRID) [PMID 31871319]; RANBP2 (IntAct/BioGRID) [PMID 28514442, 33961781]; RANGAP1 (IntAct/BioGRID) [PMID 28514442, 33961781]; RANGRF (IntAct/BioGRID) [PMID 28514442]; RBFOX1 (IntAct) [PMID 28169297]; RBMX (IntAct) [PMID 28169297]; RBPMS (IntAct) [PMID 20064372]; RC3H1 (IntAct) [PMID 28169297]; RCC1 (BioGRID) [PMID 33961781]; RCN1 (IntAct) [PMID 28169297]; RET (IntAct/BioGRID) [PMID 35384245]; RFC3 (IntAct) [PMID 28169297]; RFC5 (IntAct) [PMID 28169297]; RGPD2 (IntAct/BioGRID) [PMID 28514442, 33961781]; RGPD5 (IntAct/BioGRID) [PMID 28514442, 33961781]; RGPD6 (IntAct/BioGRID) [PMID 28514442, 33961781]; RHOA (BioGRID) [PMID 31871319]; RHOB (BioGRID) [PMID 31871319]; RHOC (BioGRID) [PMID 31871319]; RHOF (BioGRID) [PMID 31871319]; RHOG (BioGRID) [PMID 31871319].
B2M interacts with RHOJ (BioGRID) [PMID 31871319]; RICTOR (IntAct) [PMID 28169297]; RING1 (IntAct) [PMID 28169297]; RPL10 (IntAct) [PMID 28169297]; SAMHD1 (IntAct/BioGRID) [PMID 30833792]; SAV1 (IntAct) [PMID 28169297]; SCAMP3 (IntAct) [PMID 28169297]; SDF4 (IntAct) [PMID 28169297]; SEC16A (IntAct) [PMID 28169297]; SFXN4 (IntAct) [PMID 28169297]; SIPA1L2 (IntAct) [PMID 28169297]; SLC25A1 (IntAct) [PMID 28169297]; SLC25A19 (IntAct) [PMID 28169297]; SLC25A22 (IntAct) [PMID 28169297]; SLC3A2 (IntAct) [PMID 28169297]; SMC2 (IntAct) [PMID 26439010]; SMTN (IntAct) [PMID 28169297]; SON (IntAct) [PMID 28169297]; SPTLC1 (IntAct) [PMID 28169297]; SQSTM1 (IntAct) [PMID 28169297]; SSR1 (IntAct) [PMID 28169297]; STK3 (IntAct) [PMID 28169297]; STUB1 (IntAct) [PMID 28169297]; SUGP2 (IntAct) [PMID 28169297]; TACC1 (IntAct) [PMID 20064372].
B2M interacts with TAF1 (BIND) [PMID 12808131]; TAP1 (IntAct/BioGRID) [PMID 17055437, 18802093]; TAP2 (BioGRID) [PMID 8805302]; TAPBP (IntAct/BioGRID/HPRD) [PMID 9545232, 17055437, 26439010]; TAPBPL (IntAct) [PMID 26439010]; TASOR (IntAct) [PMID 28169297]; TCF12 (IntAct) [PMID 20064372]; TCF25 (IntAct) [PMID 28169297]; TECR (IntAct) [PMID 28169297]; TFCP2 (IntAct) [PMID 20064372, 28169297]; TFRC (IntAct/DIP/BioGRID) [PMID 10638746, 20133674, 35831314]; TIMM23B (IntAct) [PMID 28169297]; TMED10 (IntAct) [PMID 28169297]; TMEM106B (BioGRID) [PMID 33545068]; TMEM263 (IntAct) [PMID 28169297]; TP63 (IntAct) [PMID 12692135]; TPST1 (IntAct/BioGRID) [PMID 28514442, 33961781]; TRAF1 (IntAct) [PMID 20064372]; TRAF2 (IntAct) [PMID 20064372]; TRIM25 (IntAct) [PMID 20064372]; TRIM37 (BioGRID) [PMID 33194618]; TRIM4 (IntAct) [PMID 28169297]; UBE2I (IntAct/BioGRID) [PMID 28514442, 33961781]; UBR5 (IntAct) [PMID 28169297]; UGGT1 (IntAct) [PMID 28169297].
B2M interacts with USHBP1 (IntAct) [PMID 20064372]; UTP15 (IntAct) [PMID 28169297]; VCL (BIND) [PMID 15163412]; WDR18 (IntAct) [PMID 28169297]; WDR6 (IntAct) [PMID 28169297]; WDR62 (IntAct) [PMID 28169297]; WIZ (IntAct) [PMID 28169297]; YME1L1 (IntAct) [PMID 28169297]; ZBTB34 (IntAct) [PMID 28169297]; ZC3H18 (IntAct) [PMID 28169297]; ZCCHC8 (IntAct) [PMID 28169297]; ZNF281 (IntAct) [PMID 28169297]; ZNF644 (IntAct) [PMID 28169297]; ZNG1A (IntAct) [PMID 28169297]; ZRANB1 (IntAct/BioGRID) [PMID 28169297, 35944360].